Organism: Rattus norvegicus
Source: Gene Ontology annotations
Aspect: biological process
Evidence codes: IEA electronic annotation

Genes annotated directly (2):
- Uxs1 (UDP-glucuronate decarboxylase 1): involved in, IEA
- Xylb (xylulokinase): involved in, IEA

Further genes annotated to more specific terms (1):
- Dhdh (dihydrodiol dehydrogenase)

GO term: D-xylose metabolic process
The chemical reactions and pathways involving D-xylose, a naturally occurring plant polysaccharide.
Identifier: GO:0042732
Synonyms: D-xylose metabolism
Parent terms: is a pentose metabolic process
Child terms with annotated genes: D-xylose catabolic process (1)
